# ZNF628 (zinc finger protein 628)

Organism: Homo sapiens
Source: ChEA3 tissue library, prostate
Content: genes co-expressed with the factor in samples of this tissue

Co-expressed genes (300):
ZNF865, DOHH, SH3GL1, KHSRP, CENPB, ZNF579, BORCS8-MEF2B, AKT1S1, SART1, ZNF668, MAP1S, ACD, PTBP1, RAVER1, SLX9, ZNF787, ZNF777, NR2F6, ZNF768, NUP62, H2AX, ADRM1, NCLN, DDA1, SCAF1,
DCAF15, NDOR1, CCDC124, CDT1, COMTD1, TMUB1, SLC38A12, RBM42, CARD19, ALG3, POLD1, KLF16, ST6GALNAC4, ARMC7, BRMS1, RRS1, AP2A1, POLRMT, SLC10A3, RPUSD1, DRAP1, SLC2A4RG, NACC1, ASF1B, RNF126,
HSPBP1, PPAN, SF3A2, IER5L, NOB1, SIRT6, INCENP, FIZ1, DUS3L, SLC27A4, GTF2F1, CSNK1G2, REXO1, TMEM250, CDC37, LMNB2, PSMF1, NELFB, KIF18B, CABLES2, SPATA2, SETD1A, NRSN2, HNRNPM, HGH1,
MAP2K7, IKBKG, PDAP1, TRIM28, KATNB1, PPP6R1, CHERP, CCDC86, ATP6V0C, DHX38, ABHD8, ERCC2, ZNF598, MYPOP, RTN4R, SACK1H, EXOSC4, CHAF1A, TROAP, BCL2L12, PRELID1, GPR137, VARS1, NOC4L, ZNF296,
DYNC2I2, BCL9L, MAP2K2, IPO4, MRPL43, PKMYT1, CDCA4, DNAAF5, RUVBL2, CACTIN, RANGAP1, MCM5, BUB1, ZNF282, RAB35, VPS18, TMEM161A, EIF3G, MBOAT7, PITX1, RALY, FBXW5, TOMM40, DHX37, RPS6KA4,
PRICKLE3, GATAD2A, RGS19, CDR2L, FANCA, UBTD1, SAC3D1, ZNF319, MRPL4, PSMD2, TBL3, GRWD1, CDC42EP1, THAP11, SPINDOC, PDF, CEP131, ADAT3, PELP1, PPAN-P2RY11, GMEB2, PPDPF, KIFC1, TCOF1, SCARB1,
MTA2, SF3B4, NDUFS8, PSMD3, TCF3, MYBL2, ATP13A1, CSTF2, CHMP1A, CLUH, RNF26, ACTN4, PPM1G, PFN1, TRAF2, SLC52A2, SHKBP1, SAMD1, TIMM44, CCT4, PLK1, RIC8A, GPRIN1, DHCR7, CARM1,
TKT, TUBG1, NCAPH, MAPK7, DDRGK1, LRFN4, TRAF7, U2AF2, WDR18, DNMT1, BYSL, LRFN3, CTNNBL1, PIAS4, CTU2, FZD2, ALYREF, ZNF837, RILP, CDC25B, TACC3, ZBTB9, PUF60, SNX8, MEPCE,
NME2, PRKACA, LSM14B, WDR4, ABHD16B, TRMT1, MGAT4B, AAR2, DDX54, PCSK1N, MRPS34, RIN1, ORAI1, NDUFA11, MAP3K11, GTF3C5, BAK1, PTGES2, HGS, CCDC85B, CNOT3, GTF2H4, CA5BP1, CLPP, GIPC1,
HNRNPAB, ATXN2L, BAG6, LSR, ADISSP, CTB-50L17.10, GTPBP3, RAB1B, TIGD5, ATG4D, DDX41, G6PD, CTDP1, POLA2, ZNF408, SLC4A2, GAS2L1, DDX39A, TMEM259, PAF1, SLC39A3, E2F1, STRA13, SLC25A19, GPS1,
RP11-80H5.5, REEP4, POM121, DDX56, RBM22, BRME1, YJU2, RNF10, RPL8, PIN1, FPGS, MED25, CDC20, CDC34, POP7, TMEM203, ZNF574, AURKB, NAGS, MEX3D, TAF6, UBE2S, TUBB4B, TOR4A, EIF5A,
THOP1, GSK3A, CAD, TP53I13, ZWINT, TBC1D10B, PRR7, TIMM29, CD320, HROB, IRAK1, FARSA, FANCE, DCTPP1, SRM, CFL1, GIT1, GRK6, PLIN3, ARHGEF18, SNRPB, CIT, PPP4C, CENPO, KRI1
